# Y38H6C.14

Organism: Caenorhabditis elegans
Source: WormEnrichr library PPI Hubs BioGRID 2018
Set type: interaction partners of the named gene

Genes (10):
uso-1, tac-1, C17E4.2, pah-1, mdt-8, ccep-135, eps-8, R06F6.8, K04G2.10, cut-5
